# CITARINOSTAT

Organism: Homo sapiens
Source: DGIdb

Targets (5):
- HDAC8 (histone deacetylase 8): inhibitor; GuideToPharmacology
- HDAC2 (histone deacetylase 2): inhibitor; GuideToPharmacology
- HDAC3 (histone deacetylase 3): inhibitor; GuideToPharmacology
- HDAC6 (histone deacetylase 6): inhibitor; GuideToPharmacology, TTD
- HDAC1 (histone deacetylase 1): inhibitor; GuideToPharmacology
